Organism: Homo sapiens
Source: miEAA, miRTarBase mature

microRNAs (2):
hsa-miR-192-5p, hsa-miR-215-5p

microRNA set: ZNF385B
